Organism: Homo sapiens
Source: DGIdb

Targets (9):
- CYP2C19 (cytochrome P450 family 2 subfamily C member 19): DTC
- CYP2C9 (cytochrome P450 family 2 subfamily C member 9): DTC
- CYP2D6 (cytochrome P450 family 2 subfamily D member 6 (gene/pseudogene)): DTC
- GABRA1 (gamma-aminobutyric acid type A receptor subunit alpha1): inhibitor; GuideToPharmacology
- GABRA2 (gamma-aminobutyric acid type A receptor subunit alpha2): inhibitor; GuideToPharmacology
- GABRA3 (gamma-aminobutyric acid type A receptor subunit alpha3): inhibitor; GuideToPharmacology
- GABRA4 (gamma-aminobutyric acid type A receptor subunit alpha4): inhibitor; GuideToPharmacology
- GABRA5 (gamma-aminobutyric acid type A receptor subunit alpha5): inhibitor; GuideToPharmacology
- GABRA6 (gamma-aminobutyric acid type A receptor subunit alpha6): inhibitor; GuideToPharmacology

Compound: [3H]GABAZINE
